HSF3 (AT5G16820) (part 2 of 3)
Arabidopsis thaliana, AGRIS AtRegNet

DAP-seq targets, PMID 27203113, continued:
AT3G06590, AT3G06620, AT3G06660, AT3G06665, AT3G06770, AT3G06840, AT3G06868, AT3G06920, AT3G06980, AT3G07010, AT3G07030, AT3G07090, AT3G07140, AT3G07150, AT3G07250, AT3G07300, AT3G07340, AT3G07540, AT3G07565, AT3G07568, AT3G07620, AT3G07660, AT3G07700, AT3G07810, AT3G07870,
AT3G07890, AT3G08030, AT3G08610, AT3G08650, AT3G08670, AT3G08680, AT3G08960, AT3G09030, AT3G09035, AT3G09060, AT3G09140, AT3G09180, AT3G09310, AT3G09375, AT3G09405, AT3G09440, AT3G09450, AT3G09470, AT3G09480, AT3G09490, AT3G09580, AT3G09620, AT3G09630, AT3G09670, AT3G09863,
AT3G09870, AT3G09915, AT3G09980, AT3G10020, AT3G10100, AT3G10200, AT3G10240, AT3G10250, AT3G10300, AT3G10310, AT3G10320, AT3G10439, AT3G10440, AT3G10470, AT3G10610, AT3G10680, AT3G10790, AT3G10820, AT3G10840, AT3G10860, AT3G10930, AT3G10980, AT3G11000, AT3G11070, AT3G11180,
AT3G11280, AT3G11385, AT3G11395, AT3G11460, AT3G11560, AT3G11590, AT3G11600, AT3G11690, AT3G11720, AT3G11770, AT3G11810, AT3G11960, AT3G11990, AT3G12030, AT3G12050, AT3G12150, AT3G12190, AT3G12290, AT3G12420, AT3G12450, AT3G12470, AT3G12510, AT3G12760, AT3G13010, AT3G13020,
AT3G13070, AT3G13130, AT3G13140, AT3G13225, AT3G13227, AT3G13229, AT3G13310, AT3G13410, AT3G13420, AT3G13430, AT3G13525, AT3G13560, AT3G13610, AT3G13680, AT3G13700, AT3G13740, AT3G13760, AT3G13840, AT3G14025, AT3G14075, AT3G14170, AT3G14200, AT3G14360, AT3G14390, AT3G14452,
AT3G14460, AT3G14475, AT3G14710, AT3G14740, AT3G14760, AT3G14780, AT3G14840, AT3G14890, AT3G14920, AT3G14970, AT3G14981, AT3G15040, AT3G15090, AT3G15111, AT3G15115, AT3G15130, AT3G15220, AT3G15330, AT3G15350, AT3G15410, AT3G15420, AT3G15430, AT3G15460, AT3G15520, AT3G15550,
AT3G15570, AT3G15590, AT3G15630, AT3G15710, AT3G15770, AT3G15870, AT3G15890, AT3G15909, AT3G15935, AT3G15940, AT3G15970, AT3G16040, AT3G16175, AT3G16270, AT3G16330, AT3G16370, AT3G16510, AT3G16560, AT3G16565, AT3G16760, AT3G16840, AT3G17030, AT3G17110, AT3G17140, AT3G17155,
AT3G17270, AT3G17340, AT3G17350, AT3G17365, AT3G17400, AT3G17500, AT3G17800, AT3G17850, AT3G18020, AT3G18350, AT3G18580, AT3G18720, AT3G18760, AT3G18773, AT3G18790, AT3G18840, AT3G18845, AT3G18870, AT3G18900, AT3G19035, AT3G19055, AT3G19080, AT3G19120, AT3G19184, AT3G19230,
AT3G19274, AT3G19300, AT3G19320, AT3G19370, AT3G19390, AT3G19460, AT3G19500, AT3G19508, AT3G19520, AT3G19550, AT3G19610, AT3G19663, AT3G19740, AT3G19780, AT3G19850, AT3G19880, AT3G19900, AT3G20085, AT3G20150, AT3G20180, AT3G20280, AT3G20300, AT3G20530, AT3G20650, AT3G20790,
AT3G20978, AT3G20980, AT3G20990, AT3G21000, AT3G21010, AT3G21020, AT3G21080, AT3G21100, AT3G21130, AT3G21340, AT3G21470, AT3G21481, AT3G21530, AT3G21590, AT3G21810, AT3G21940, AT3G22022, AT3G22060, AT3G22090, AT3G22100, AT3G22104, AT3G22160, AT3G22210, AT3G22260, AT3G22275,
AT3G22436, AT3G22470, AT3G22510, AT3G22730, AT3G22800, AT3G22810, AT3G22910, AT3G23085, AT3G23160, AT3G23200, AT3G23255, AT3G23310, AT3G23330, AT3G23370, AT3G23420, AT3G23480, AT3G23633, AT3G23660, AT3G23680, AT3G23740, AT3G23770, AT3G23910, AT3G23940, AT3G24093, AT3G24110,
AT3G24210, AT3G24240, AT3G24330, AT3G24360, AT3G24490, AT3G24506, AT3G24530, AT3G24580, AT3G24740, AT3G24760, AT3G24840, AT3G25013, AT3G25150, AT3G25510, AT3G25545, AT3G25550, AT3G25580, AT3G25590, AT3G25597, AT3G25610, AT3G25660, AT3G25680, AT3G25750, AT3G25790, AT3G25910,
AT3G26020, AT3G26040, AT3G26070, AT3G26115, AT3G26130, AT3G26235, AT3G26430, AT3G26445, AT3G26510, AT3G26560, AT3G26700, AT3G26775, AT3G26850, AT3G26855, AT3G26890, AT3G26910, AT3G27150, AT3G27180, AT3G27320, AT3G27360, AT3G27520, AT3G27555, AT3G27610, AT3G27800, AT3G27860,
AT3G27870, AT3G27906, AT3G27910, AT3G27930, AT3G27965, AT3G28040, AT3G28140, AT3G28153, AT3G28155, AT3G28160, AT3G28170, AT3G28350, AT3G28370, AT3G28412, AT3G28450, AT3G28611, AT3G28705, AT3G28710, AT3G28770, AT3G28850, AT3G29000, AT3G29010, AT3G29095, AT3G29110, AT3G29150,
AT3G29152, AT3G29156, AT3G29180, AT3G29240, AT3G29265, AT3G29310, AT3G29330, AT3G29578, AT3G29778, AT3G29783, AT3G30110, AT3G30122, AT3G30540, AT3G30705, AT3G30711, AT3G30712, AT3G30714, AT3G30715, AT3G30719, AT3G30751, AT3G30763, AT3G30814, AT3G30834, AT3G30839, AT3G30841,
AT3G30867, AT3G31023, AT3G31402, AT3G31420, AT3G31960, AT3G32047, AT3G32112, AT3G32383, AT3G32385, AT3G32445, AT3G32897, AT3G32914, AT3G32964, AT3G32980, AT3G33055, AT3G33136, AT3G33530, AT3G33545, AT3G33572, AT3G41979, AT3G42100, AT3G42155, AT3G42179, AT3G42250, AT3G42256,
AT3G42270, AT3G42300, AT3G42316, AT3G42320, AT3G42420, AT3G42440, AT3G42478, AT3G42545, AT3G42550, AT3G42622, AT3G42630, AT3G42700, AT3G42723, AT3G42786, AT3G42930, AT3G43095, AT3G43128, AT3G43175, AT3G43220, AT3G43251, AT3G43280, AT3G43357, AT3G43402, AT3G43450, AT3G43575,
AT3G43640, AT3G43650, AT3G43654, AT3G43690, AT3G43715, AT3G43740, AT3G43867, AT3G43930, AT3G43955, AT3G44050, AT3G44100, AT3G44140, AT3G44190, AT3G44264, AT3G44330, AT3G44390, AT3G44400, AT3G44410, AT3G44430, AT3G44605, AT3G44690, AT3G44700, AT3G44820, AT3G44935, AT3G44960,
AT3G44980, AT3G45110, AT3G45220, AT3G45242, AT3G45243, AT3G45440, AT3G45500, AT3G45630, AT3G45720, AT3G45740, AT3G45760, AT3G45810, AT3G45850, AT3G45851, AT3G46070, AT3G46206, AT3G46210, AT3G46220, AT3G46390, AT3G46410, AT3G46430, AT3G46490, AT3G46570, AT3G46585, AT3G46600,
AT3G46630, AT3G46650, AT3G46710, AT3G46870, AT3G46880, AT3G47070, AT3G47110, AT3G47140, AT3G47295, AT3G47330, AT3G47410, AT3G47543, AT3G47570, AT3G47940, AT3G48020, AT3G48070, AT3G48120, AT3G48195, AT3G48220, AT3G48235, AT3G48240, AT3G48400, AT3G48480, AT3G48526, AT3G48540,
AT3G48630, AT3G48770, AT3G48810, AT3G48830, AT3G48880, AT3G48900, AT3G49000, AT3G49030, AT3G49040, AT3G49051, AT3G49055, AT3G49130, AT3G49140, AT3G49160, AT3G49320, AT3G49340, AT3G49480, AT3G49520, AT3G49630, AT3G49645, AT3G49720, AT3G49770, AT3G49820, AT3G49900, AT3G49960,
AT3G50210, AT3G50370, AT3G50376, AT3G50380, AT3G50420, AT3G50430, AT3G50520, AT3G50560, AT3G50590, AT3G50620, AT3G50690, AT3G50780, AT3G50825, AT3G50835, AT3G50840, AT3G50845, AT3G50860, AT3G50910, AT3G50990, AT3G51050, AT3G51130, AT3G51135, AT3G51280, AT3G51325, AT3G51540,
AT3G51560, AT3G51570, AT3G51720, AT3G51730, AT3G51760, AT3G51870, AT3G52250, AT3G52285, AT3G52302, AT3G52460, AT3G52630, AT3G52870, AT3G53040, AT3G53100, AT3G53220, AT3G53235, AT3G53320, AT3G53440, AT3G53550, AT3G53600, AT3G53650, AT3G53680, AT3G53740, AT3G53810, AT3G53830,
AT3G53840, AT3G53910, AT3G53990, AT3G54000, AT3G54100, AT3G54290, AT3G54470, AT3G54510, AT3G54550, AT3G54880, AT3G54940, AT3G54970, AT3G54980, AT3G55160, AT3G55520, AT3G55573, AT3G55605, AT3G55646, AT3G55700, AT3G55710, AT3G55720, AT3G55760, AT3G55795, AT3G55840, AT3G55870,
AT3G55910, AT3G55960, AT3G56210, AT3G56230, AT3G56250, AT3G56320, AT3G56370, AT3G56408, AT3G56410, AT3G56480, AT3G56590, AT3G56600, AT3G56720, AT3G56780, AT3G57160, AT3G57210, AT3G57340, AT3G57350, AT3G57370, AT3G57380, AT3G57450, AT3G57490, AT3G57600, AT3G57700, AT3G57780,
AT3G57810, AT3G57990, AT3G58000, AT3G58050, AT3G58060, AT3G58110, AT3G58130, AT3G58140, AT3G58193, AT3G58340, AT3G58390, AT3G58450, AT3G58470, AT3G58550, AT3G58590, AT3G58630, AT3G58770, AT3G58820, AT3G59068, AT3G59070, AT3G59180, AT3G59210, AT3G59230, AT3G59290, AT3G59300,
AT3G59310, AT3G59350, AT3G59430, AT3G59640, AT3G59740, AT3G59765, AT3G59800, AT3G59860, AT3G59980, AT3G60040, AT3G60050, AT3G60060, AT3G60070, AT3G60110, AT3G60180, AT3G60260, AT3G60310, AT3G60380, AT3G60470, AT3G60490, AT3G60610, AT3G60660, AT3G60710, AT3G60750, AT3G60810,
AT3G60860, AT3G60920, AT3G60990, AT3G61020, AT3G61100, AT3G61111, AT3G61160, AT3G61180, AT3G61210, AT3G61390, AT3G61610, AT3G61700, AT3G61810, AT3G62010, AT3G62070, AT3G62140, AT3G62260, AT3G62360, AT3G62455, AT3G62529, AT3G62560, AT3G62590, AT3G62620, AT3G62725, AT3G62735,
AT3G62810, AT3G62900, AT3G63270, AT3G63450, AT3G66652, AT3G66654, AT4G00320, AT4G00342, AT4G00350, AT4G00390, AT4G00500, AT4G00530, AT4G00590, AT4G00670, AT4G00700, AT4G00753, AT4G00780, AT4G00880, AT4G00940, AT4G00990, AT4G01030, AT4G01200, AT4G01210, AT4G01230, AT4G01260,
AT4G01280, AT4G01400, AT4G01455, AT4G01570, AT4G01700, AT4G01735, AT4G01810, AT4G02000, AT4G02040, AT4G02055, AT4G02140, AT4G02190, AT4G02230, AT4G02370, AT4G02420, AT4G02425, AT4G02480, AT4G02550, AT4G02655, AT4G02660, AT4G02690, AT4G02740, AT4G02880, AT4G02920, AT4G02930,
AT4G03063, AT4G03100, AT4G03120, AT4G03135, AT4G03150, AT4G03250, AT4G03364, AT4G03470, AT4G03565, AT4G03635, AT4G03640, AT4G03800, AT4G04150, AT4G04155, AT4G04190, AT4G04221, AT4G04250, AT4G04260, AT4G04270, AT4G04340, AT4G04360, AT4G04423, AT4G04480, AT4G04580, AT4G04600,
AT4G04614, AT4G04692, AT4G04745, AT4G04760, AT4G04972, AT4G04980, AT4G05140, AT4G05160, AT4G05240, AT4G05360, AT4G05430, AT4G05470, AT4G05583, AT4G05620, AT4G05631, AT4G05632, AT4G06196, AT4G06584, AT4G06596, AT4G06601, AT4G06613, AT4G06619, AT4G06635, AT4G06637, AT4G06646,
AT4G06692, AT4G06700, AT4G06710, AT4G07031, AT4G07331, AT4G07334, AT4G07460, AT4G07518, AT4G07583, AT4G07806, AT4G07825, AT4G07917, AT4G07933, AT4G07938, AT4G07950, AT4G08033, AT4G08072, AT4G08076, AT4G08099, AT4G08110, AT4G08120, AT4G08145, AT4G08151, AT4G08200, AT4G08230,
AT4G08262, AT4G08263, AT4G08267, AT4G08275, AT4G08280, AT4G08340, AT4G08455, AT4G08530, AT4G08550, AT4G08555, AT4G08690, AT4G08710, AT4G08790, AT4G08850, AT4G08867, AT4G08869, AT4G08872, AT4G08910, AT4G08995, AT4G09040, AT4G09090, AT4G09100, AT4G09150, AT4G09300, AT4G09340,
AT4G09360, AT4G09425, AT4G09520, AT4G09530, AT4G09560, AT4G09580, AT4G09640, AT4G09647, AT4G09731, AT4G09750, AT4G09870, AT4G09890, AT4G09920, AT4G10000, AT4G10010, AT4G10060, AT4G10110, AT4G10130, AT4G10170, AT4G10330, AT4G10410, AT4G10420, AT4G10440, AT4G10490, AT4G10600,
AT4G10613, AT4G10970, AT4G11100, AT4G11120, AT4G11211, AT4G11270, AT4G11300, AT4G11310, AT4G11355, AT4G11380, AT4G11385, AT4G11450, AT4G11540, AT4G11560, AT4G11911, AT4G11940, AT4G11950, AT4G12005, AT4G12010, AT4G12240, AT4G12290, AT4G12340, AT4G12410, AT4G12450, AT4G12530,
AT4G12640, AT4G12690, AT4G12710, AT4G12770, AT4G12915, AT4G13266, AT4G13500, AT4G13550, AT4G13580, AT4G13611, AT4G13615, AT4G13620, AT4G13710, AT4G13965, AT4G14060, AT4G14149, AT4G14170, AT4G14190, AT4G14270, AT4G14272, AT4G14280, AT4G14300, AT4G14310, AT4G14342, AT4G14368,
AT4G14385, AT4G14390, AT4G14480, AT4G14695, AT4G14720, AT4G14805, AT4G14905, AT4G14930, AT4G14970, AT4G14990, AT4G15050, AT4G15240, AT4G15270, AT4G15420, AT4G15545, AT4G15660, AT4G15680, AT4G15690, AT4G15715, AT4G15720, AT4G15810, AT4G15820, AT4G15840, AT4G15980, AT4G16008,
AT4G16060, AT4G16140, AT4G16190, AT4G16230, AT4G16330, AT4G16442, AT4G16580, AT4G16660, AT4G16745, AT4G16800, AT4G16850, AT4G16870, AT4G16880, AT4G16920, AT4G16930, AT4G16960, AT4G17080, AT4G17085, AT4G17098, AT4G17100, AT4G17150, AT4G17240, AT4G17250, AT4G17260, AT4G17280,
AT4G17310, AT4G17585, AT4G17616, AT4G17670, AT4G17740, AT4G17780, AT4G17800, AT4G18030, AT4G18060, AT4G18090, AT4G18250, AT4G18260, AT4G18335, AT4G18380, AT4G18400, AT4G18450, AT4G18530, AT4G18540, AT4G18570, AT4G18596, AT4G18660, AT4G18720, AT4G18810, AT4G18820, AT4G18823,
AT4G19045, AT4G19050, AT4G19070, AT4G19150, AT4G19160, AT4G19239, AT4G19370, AT4G19430, AT4G19440, AT4G19450, AT4G19470, AT4G19510, AT4G19530, AT4G19570, AT4G19645, AT4G19800, AT4G19820, AT4G19830, AT4G19880, AT4G19940, AT4G19970, AT4G20160, AT4G20210, AT4G20230, AT4G20310,
AT4G20325, AT4G20330, AT4G20520, AT4G20760, AT4G20810, AT4G20820, AT4G20860, AT4G20880, AT4G20920, AT4G20980, AT4G21010, AT4G21020, AT4G21105, AT4G21110, AT4G21216, AT4G21445, AT4G21580, AT4G21650, AT4G21660, AT4G21890, AT4G21950, AT4G22066, AT4G22240, AT4G22280, AT4G22350,
AT4G22545, AT4G22580, AT4G22630, AT4G22660, AT4G22740, AT4G22750, AT4G22760, AT4G22810, AT4G22960, AT4G22980, AT4G22990, AT4G23030, AT4G23040, AT4G23050, AT4G23460, AT4G23470, AT4G23490, AT4G23493, AT4G23530, AT4G23540, AT4G23680, AT4G23720, AT4G23880, AT4G23885, AT4G23895,
AT4G23910, AT4G23950, AT4G24050, AT4G24060, AT4G24300, AT4G24330, AT4G24420, AT4G24480, AT4G24550, AT4G24590, AT4G24600, AT4G24760, AT4G24790, AT4G24840, AT4G24910, AT4G25070, AT4G25170, AT4G25210, AT4G25235, AT4G25320, AT4G25330, AT4G25370, AT4G25400, AT4G25550, AT4G25620,
AT4G25730, AT4G26010, AT4G26180, AT4G26350, AT4G26365, AT4G26390, AT4G26480, AT4G26540, AT4G26542, AT4G26550, AT4G26555, AT4G26630, AT4G26650, AT4G26660, AT4G26710, AT4G26860, AT4G26990, AT4G27390, AT4G27435, AT4G27570, AT4G27590, AT4G27652, AT4G27657, AT4G27840, AT4G27885,
AT4G27890, AT4G28005, AT4G28070, AT4G28100, AT4G28140, AT4G28240, AT4G28430, AT4G28450, AT4G28480, AT4G28650, AT4G28770, AT4G28820, AT4G28890, AT4G29070, AT4G29310, AT4G29450, AT4G29640, AT4G29680, AT4G29690, AT4G29770, AT4G29780, AT4G29790, AT4G29905, AT4G29930, AT4G29950,
AT4G29980, AT4G30030, AT4G30040, AT4G30100, AT4G30230, AT4G30240, AT4G30310, AT4G30350, AT4G30450, AT4G30460, AT4G30490, AT4G30650, AT4G30790, AT4G30840, AT4G30845, AT4G30872, AT4G30940, AT4G30993, AT4G31000, AT4G31060, AT4G31180, AT4G31230, AT4G31248, AT4G31310, AT4G31430,
AT4G31450, AT4G31510, AT4G31570, AT4G31615, AT4G31620, AT4G31640, AT4G31650, AT4G31680, AT4G31690, AT4G31695, AT4G31805, AT4G31960, AT4G31980, AT4G31985, AT4G32020, AT4G32060, AT4G32120, AT4G32175, AT4G32230, AT4G32290, AT4G32340, AT4G32350, AT4G32360, AT4G32480, AT4G32590,
AT4G32605, AT4G32610, AT4G32670, AT4G32700, AT4G32750, AT4G32785, AT4G32790, AT4G32820, AT4G32870, AT4G32900, AT4G32920, AT4G32930, AT4G33040, AT4G33130, AT4G33140, AT4G33180, AT4G33390, AT4G33420, AT4G33440, AT4G33550, AT4G33660, AT4G33690, AT4G33740, AT4G33770, AT4G33820,
AT4G33850, AT4G33870, AT4G33890, AT4G33905, AT4G33920, AT4G33980, AT4G34065, AT4G34170, AT4G34265, AT4G34290, AT4G34320, AT4G34400, AT4G34412, AT4G34560, AT4G34660, AT4G34730, AT4G34920, AT4G34930, AT4G34950, AT4G35080, AT4G35210, AT4G35220, AT4G35240, AT4G35380, AT4G35680,
AT4G35690, AT4G35710, AT4G35820, AT4G35870, AT4G35985, AT4G36000, AT4G36032, AT4G36150, AT4G36180, AT4G36390, AT4G36550, AT4G36580, AT4G36600, AT4G36610, AT4G36648, AT4G36660, AT4G36791, AT4G36840, AT4G36945, AT4G36988, AT4G37022, AT4G37100, AT4G37190, AT4G37210, AT4G37250,
AT4G37380, AT4G37440, AT4G37480, AT4G37510, AT4G37560, AT4G37570, AT4G37660, AT4G37705, AT4G37900, AT4G38020, AT4G38030, AT4G38060, AT4G38070, AT4G38100, AT4G38215, AT4G38490, AT4G38540, AT4G38560, AT4G38640, AT4G38650, AT4G38700, AT4G38980, AT4G39060, AT4G39110, AT4G39160,
AT4G39170, AT4G39230, AT4G39235, AT4G39270, AT4G39300, AT4G39360, AT4G39361, AT4G39420, AT4G39470, AT4G39520, AT4G39600, AT4G39630, AT4G39745, AT4G39790, AT4G39820, AT4G39830, AT4G39840, AT4G39860, AT4G39880, AT4G39925, AT4G39952, AT4G39955, AT4G39970, AT4G40000, AT5G01010,
AT5G01160, AT5G01210, AT5G01260, AT5G01280, AT5G01300, AT5G01350, AT5G01390, AT5G01420, AT5G01440, AT5G01650, AT5G01700, AT5G01740, AT5G01760, AT5G01800, AT5G01849, AT5G01910, AT5G02070, AT5G02170, AT5G02180, AT5G02240, AT5G02370, AT5G02385, AT5G02430, AT5G02450, AT5G02660,
AT5G02710, AT5G02760, AT5G02811, AT5G02870, AT5G02980, AT5G03010, AT5G03320, AT5G03370, AT5G03400, AT5G03430, AT5G03435, AT5G03440, AT5G03460, AT5G03560, AT5G03620, AT5G03710, AT5G03775, AT5G03858, AT5G03870, AT5G03890, AT5G03905, AT5G04000, AT5G04020, AT5G04090, AT5G04235,
AT5G04270, AT5G04390, AT5G04460, AT5G04520, AT5G04550, AT5G04610, AT5G04670, AT5G04700, AT5G04750, AT5G04810, AT5G04840, AT5G04960, AT5G05010, AT5G05140, AT5G05190, AT5G05220, AT5G05320, AT5G05400, AT5G05530, AT5G05570, AT5G05670, AT5G05750, AT5G05830, AT5G06060, AT5G06130,
AT5G06265, AT5G06270, AT5G06400, AT5G06420, AT5G06470, AT5G06550, AT5G06590, AT5G06685, AT5G06750, AT5G06810, AT5G07322, AT5G07330, AT5G07340, AT5G07380, AT5G07410, AT5G07505, AT5G07610, AT5G07620, AT5G07650, AT5G07730, AT5G07770, AT5G07810, AT5G07850, AT5G07950, AT5G07970,
AT5G07980, AT5G08250, AT5G08415, AT5G08420, AT5G08440, AT5G08480, AT5G08670, AT5G08690, AT5G08695, AT5G08720, AT5G08760, AT5G09290, AT5G09430, AT5G09480, AT5G09560, AT5G09800, AT5G09840, AT5G09880, AT5G09890, AT5G09910, AT5G09940, AT5G10020, AT5G10060, AT5G10190, AT5G10200,
AT5G10210, AT5G10290, AT5G10320, AT5G10350, AT5G10370, AT5G10540, AT5G10660, AT5G10695, AT5G10710, AT5G10745, AT5G10800, AT5G10880, AT5G10890, AT5G10900, AT5G10960, AT5G11000, AT5G11090, AT5G11140, AT5G11220, AT5G11310, AT5G11340, AT5G11410, AT5G11412, AT5G11500, AT5G11560,
AT5G11570, AT5G11610, AT5G11700, AT5G11760, AT5G11870, AT5G11880, AT5G12000, AT5G12110, AT5G12400, AT5G12890, AT5G12900, AT5G12910, AT5G12940, AT5G13100, AT5G13130, AT5G13140, AT5G13181, AT5G13200, AT5G13360, AT5G13410, AT5G13470, AT5G13475, AT5G13548, AT5G13590, AT5G13760,
AT5G13900, AT5G13920, AT5G13940, AT5G13980, AT5G14011, AT5G14020, AT5G14080, AT5G14090, AT5G14105, AT5G14210, AT5G14350, AT5G14370, AT5G14430, AT5G14450, AT5G14560, AT5G14580, AT5G14590, AT5G14602, AT5G14680, AT5G14710, AT5G14890, AT5G15010, AT5G15030, AT5G15070, AT5G15270,
AT5G15480, AT5G15550, AT5G15640, AT5G15670, AT5G15680, AT5G15790, AT5G15802, AT5G15940, AT5G15950, AT5G15980, AT5G16010, AT5G16030, AT5G16090, AT5G16120, AT5G16210, AT5G16300, AT5G16550, AT5G16590, AT5G16610, AT5G16720, AT5G16730, AT5G16740, AT5G16800, AT5G16900, AT5G16930,
AT5G16980, AT5G16990, AT5G17000, AT5G17190, AT5G17280, AT5G17410, AT5G17440, AT5G17530, AT5G17590, AT5G17630, AT5G17680, AT5G17725, AT5G17780, AT5G17930, AT5G17980, AT5G18040, AT5G18065, AT5G18130, AT5G18150, AT5G18160, AT5G18180, AT5G18230, AT5G18320, AT5G18340, AT5G18350,
AT5G18400, AT5G18420, AT5G18450, AT5G18470, AT5G18475, AT5G18700, AT5G18730, AT5G18740, AT5G18748, AT5G18755, AT5G18900, AT5G18970, AT5G18980, AT5G19060, AT5G19090, AT5G19097, AT5G19130, AT5G19190, AT5G19300, AT5G19350, AT5G19420, AT5G19480, AT5G19500, AT5G19810, AT5G19840,
AT5G19875, AT5G19920, AT5G19930, AT5G20000, AT5G20030, AT5G20080, AT5G20120, AT5G20130, AT5G20220, AT5G20225, AT5G20310, AT5G20610, AT5G20736, AT5G20840, AT5G20860, AT5G20890, AT5G21020, AT5G21030, AT5G21050, AT5G21070, AT5G21080, AT5G21090, AT5G21940, AT5G22050, AT5G22160,
AT5G22170, AT5G22355, AT5G22390, AT5G22450, AT5G22470, AT5G22520, AT5G22600, AT5G22610, AT5G22670, AT5G22720, AT5G22794, AT5G22870, AT5G22930, AT5G23110, AT5G23155, AT5G23180, AT5G23200, AT5G23250, AT5G23350, AT5G23380, AT5G23480, AT5G23490, AT5G23540, AT5G23575, AT5G23690,
AT5G23710, AT5G23850, AT5G23890, AT5G23900, AT5G23930, AT5G23989, AT5G24000, AT5G24060, AT5G24080, AT5G24130, AT5G24155, AT5G24190, AT5G24210, AT5G24250, AT5G24260, AT5G24318, AT5G24320, AT5G24350, AT5G24370, AT5G24490, AT5G24580, AT5G24740, AT5G24760, AT5G24810, AT5G25010,
AT5G25100, AT5G25170, AT5G25280, AT5G25360, AT5G25450, AT5G25475, AT5G25754, AT5G25770, AT5G25790, AT5G25840, AT5G25930, AT5G26150, AT5G26582, AT5G26622, AT5G26640, AT5G26717, AT5G26730, AT5G26749, AT5G26760, AT5G27010, AT5G27160, AT5G27230, AT5G27300, AT5G27340, AT5G27345,
AT5G27430, AT5G27460, AT5G27560, AT5G27800, AT5G27845, AT5G27900, AT5G27920, AT5G27950, AT5G27990, AT5G28160, AT5G28190, AT5G28295, AT5G28300, AT5G28310, AT5G28464, AT5G28465, AT5G28470, AT5G28491, AT5G28495, AT5G28500, AT5G28523, AT5G28545, AT5G28580, AT5G28623, AT5G28662,
AT5G28750, AT5G28773, AT5G28776, AT5G28823, AT5G28850, AT5G28860, AT5G28885, AT5G28900, AT5G28910, AT5G28920, AT5G28926, AT5G28937, AT5G28940, AT5G28996, AT5G29020, AT5G29040, AT5G29408, AT5G29591, AT5G29805, AT5G30060, AT5G30406, AT5G30490, AT5G31685, AT5G31787, AT5G31821,
AT5G32037, AT5G32072, AT5G32400, AT5G32460, AT5G32616, AT5G33100, AT5G33300, AT5G33382, AT5G33399, AT5G33415, AT5G33420, AT5G33428, AT5G34696, AT5G34780, AT5G34839, AT5G34847, AT5G34854, AT5G34861, AT5G34864, AT5G34882, AT5G35111, AT5G35160, AT5G35200, AT5G35300, AT5G35320,
AT5G35344, AT5G35400, AT5G35413, AT5G35430, AT5G35450, AT5G35460, AT5G35555, AT5G35615, AT5G35800, AT5G35805, AT5G35870, AT5G35926, AT5G35935, AT5G35960, AT5G35995, AT5G36290, AT5G36300, AT5G36937, AT5G37010, AT5G37072, AT5G37145, AT5G37160, AT5G37240, AT5G37280, AT5G37340,
AT5G37360, AT5G37380, AT5G37381, AT5G37400, AT5G37420, AT5G37460, AT5G37485, AT5G37490, AT5G37570, AT5G37670, AT5G37732, AT5G37790, AT5G37860, AT5G37875, AT5G37930, AT5G37960, AT5G38005, AT5G38035, AT5G38100, AT5G38195, AT5G38197, AT5G38220, AT5G38490, AT5G38500, AT5G38570,
AT5G38810, AT5G38870, AT5G38990, AT5G39000, AT5G39020, AT5G39090, AT5G39240, AT5G39245, AT5G39330, AT5G39380, AT5G39390, AT5G39460, AT5G39480, AT5G39535, AT5G39540, AT5G39570, AT5G39600, AT5G39785, AT5G39790, AT5G39895, AT5G39900, AT5G39970, AT5G39995, AT5G40030, AT5G40080,
AT5G40100, AT5G40110, AT5G40150, AT5G40270, AT5G40320, AT5G40340, AT5G40400, AT5G40450, AT5G40570, AT5G40810, AT5G40855, AT5G40860, AT5G40910, AT5G41020, AT5G41109, AT5G41110, AT5G41140, AT5G41320, AT5G41330, AT5G41420, AT5G41510, AT5G41530, AT5G41540, AT5G41580, AT5G41612,
AT5G41620, AT5G41740, AT5G41750, AT5G41761, AT5G41780, AT5G41800, AT5G41830, AT5G41900, AT5G41940, AT5G41950, AT5G41960, AT5G41980, AT5G42060, AT5G42120, AT5G42140, AT5G42150, AT5G42170, AT5G42220, AT5G42310, AT5G42370, AT5G42410, AT5G42490, AT5G42560, AT5G42570, AT5G42610,
AT5G42670, AT5G42680, AT5G42720, AT5G42740, AT5G42760, AT5G42880, AT5G42930, AT5G42950, AT5G43030, AT5G43066, AT5G43185, AT5G43190, AT5G43196, AT5G43390, AT5G43410, AT5G43415, AT5G43440, AT5G43620, AT5G43660, AT5G43690, AT5G43820, AT5G43822, AT5G43830, AT5G43870, AT5G43950
